C5-methylcytidine-containing RNA reader activity
Caenorhabditis elegans, Gene Ontology annotations

A protein adaptor that recognizes and binds an RNA molecule modified by C5-methylcytidine.

Identifier: GO:0062153
Parent terms: is a protein-RNA adaptor activity
Aspect: molecular function
Evidence codes: IBA biological aspect of ancestor

Genes annotated directly (2):
- cri-3 (Conserved regulator of innate immunity protein 3): enables, IBA
- paml-2 (EGF-like domain-containing protein): enables, IBA
